GO term: establishment of protein localization to vacuole
Species: Dictyostelium discoideum
Database: Gene Ontology annotations
Description: The directed movement of a protein to a specific location in a vacuole.
Identifier: GO:0072666
Synonyms: establishment of protein localisation to vacuole
Parent terms: is a establishment of protein localization to organelle
Child terms with annotated genes: protein targeting to vacuole (8); protein transport to vacuole involved in ubiquitin-dependent protein catabolic process via the multivesicular body sorting pathway (6)
Aspect: biological process
Evidence codes: IDA direct assay

Genes annotated directly (1):
- calA (hypothetical protein): involved in, IDA PMID:23441816

Further genes annotated to more specific terms (14):
alxA, vps36, vps22, ap3d1, vps8, DDB_G0284133, mon1, vps15, vps25, vps41, vps28, tom1, vps46, vps37
